# Koolen-De Vries syndrome due to a point mutation ORPHA:363965

Organism: Homo sapiens
Source: Enrichr library Orphanet Augmented 2021
Set type: genes associated with a disease
Resource: http://www.orphadata.org/

Genes (101):
KMT2E GPATCH8 TAF1 KMT2A ASH1L ZNF445 ATXN7 PHF21A LRRC37A4P POU2F1 LRRC37A2 CREBBP HELZ USP34 ATF7IP ZNF652 EMSY TNRC6C NR2C2 PCF11 EP300 DDX6 KAT6A RC3H1 ZBTB37
TNRC6B SCAF8 MYCBP2 USP24 SFSWAP FNBP4 GON4L KMT2C LRIG2 OGT C2CD3 INPP4A LRRC37B KANSL1 DMTF1 FAM193A SON HECTD4 SYNRG POGZ SMG1 USF3 PRR14L DYRK1A INO80D
VPS13B CHD2 SSH2 TUT4 AP000347 HAPSTR1 AGO3 BOD1L1 ZBTB40 MED13L TET3 DNHD1 NIPBL BRAF HELB GATAD2B SZT2 RBM33 MARF1 BPTF HERC1 HEATR5B ARID1A PHF12 NPIPB4
PHC3 ARID1B ATM CDK13 FBXL20 RBM5 DDHD1 SPG11 KMT2D BLTP1 ZZEF1 CBFA2T2 MDM4 ZNF292 ANKHD1 ZNF587 UBN2 EPC1 DIP2A SMCHD1 KAT6B BICRAL SPEN NCBP3 NKTR
SETD2
